# epsilon DNA polymerase complex (GO:0008622)

Organism: Homo sapiens
Source: miEAA, GO Annotations indirect mature

microRNAs (62):
hsa-miR-299-5p, hsa-miR-193b-3p, hsa-miR-153-3p, hsa-miR-10b-3p, hsa-miR-155-5p, hsa-miR-219b-3p, hsa-miR-2392, hsa-miR-4709-3p, hsa-miR-26b-5p, hsa-miR-744-5p, hsa-miR-544b, hsa-miR-25-3p, hsa-miR-16-5p, hsa-miR-4311, hsa-miR-3925-3p, hsa-miR-1321, hsa-miR-1200, hsa-miR-3145-3p, hsa-miR-3605-5p, hsa-miR-4739, hsa-miR-5192, hsa-miR-18a-3p, hsa-miR-2909, hsa-miR-665, hsa-miR-376a-5p,
hsa-miR-7-5p, hsa-miR-583, hsa-miR-4756-5p, hsa-miR-378a-5p, hsa-miR-488-5p, hsa-miR-519e-5p, hsa-miR-597-3p, hsa-miR-3185, hsa-miR-222-3p, hsa-miR-3162-5p, hsa-miR-6768-3p, hsa-miR-219a-2-3p, hsa-miR-1276, hsa-miR-1-3p, hsa-miR-8085, hsa-miR-2115-5p, hsa-miR-145-3p, hsa-miR-15b-5p, hsa-miR-324-5p, hsa-miR-4790-5p, hsa-miR-93-5p, hsa-let-7b-5p, hsa-miR-92a-3p, hsa-miR-8061, hsa-miR-766-3p,
hsa-miR-6760-5p, hsa-miR-8069, hsa-miR-4324, hsa-miR-515-5p, hsa-miR-15a-5p, hsa-miR-4756-3p, hsa-miR-4760-5p, hsa-miR-4753-5p, hsa-miR-6804-5p, hsa-miR-6731-5p, hsa-miR-195-5p, hsa-miR-124-3p
